Organism: Homo sapiens
Source: miEAA, GO Annotations indirect mature

microRNAs (261):
hsa-miR-6867-5p, hsa-miR-762, hsa-miR-30b-5p, hsa-miR-4691-5p, hsa-miR-5585-3p, hsa-miR-548as-3p, hsa-miR-586, hsa-miR-155-5p, hsa-miR-20b-3p, hsa-miR-1305, hsa-miR-766-3p, hsa-miR-6775-3p, hsa-miR-362-3p, hsa-miR-6513-3p, hsa-miR-548at-3p, hsa-miR-206, hsa-miR-6873-5p, hsa-let-7b-5p, hsa-miR-302c-5p, hsa-miR-640, hsa-miR-30c-5p, hsa-miR-155-3p, hsa-miR-4776-3p, hsa-miR-297, hsa-miR-520a-5p,
hsa-miR-374b-5p, hsa-miR-4308, hsa-miR-4681, hsa-miR-543, hsa-miR-7977, hsa-miR-338-3p, hsa-miR-498-5p, hsa-miR-4724-5p, hsa-miR-223-5p, hsa-miR-26a-5p, hsa-miR-4443, hsa-miR-142-5p, hsa-miR-371a-5p, hsa-miR-4292, hsa-let-7c-5p, hsa-miR-1252-3p, hsa-miR-3646, hsa-miR-6868-3p, hsa-miR-124-3p, hsa-miR-192-5p, hsa-miR-876-5p, hsa-miR-3664-3p, hsa-miR-26b-3p, hsa-miR-564, hsa-miR-16-5p,
hsa-miR-3161, hsa-miR-33a-5p, hsa-miR-140-5p, hsa-miR-660-3p, hsa-miR-1179, hsa-miR-4753-5p, hsa-miR-451b, hsa-miR-1228-3p, hsa-miR-5001-5p, hsa-miR-7844-5p, hsa-miR-6892-3p, hsa-miR-3163, hsa-miR-5011-5p, hsa-miR-633, hsa-miR-3147, hsa-miR-34a-3p, hsa-miR-1277-5p, hsa-miR-214-5p, hsa-miR-9-5p, hsa-miR-520c-3p, hsa-miR-4799-5p, hsa-miR-6856-5p, hsa-miR-616-5p, hsa-miR-650, hsa-miR-5000-5p,
hsa-miR-23b-3p, hsa-miR-186-5p, hsa-miR-331-3p, hsa-miR-3620-5p, hsa-miR-30d-5p, hsa-miR-4537, hsa-miR-7114-3p, hsa-miR-6749-3p, hsa-miR-4323, hsa-miR-4495, hsa-miR-122-5p, hsa-miR-3182, hsa-miR-217-5p, hsa-miR-548aa, hsa-miR-362-5p, hsa-miR-425-5p, hsa-miR-375-3p, hsa-miR-548at-5p, hsa-miR-203a-3p, hsa-miR-4652-3p, hsa-miR-6078, hsa-miR-8060, hsa-miR-199a-5p, hsa-miR-6843-3p, hsa-miR-5590-5p,
hsa-miR-8079, hsa-miR-6740-3p, hsa-miR-24-3p, hsa-miR-4282, hsa-miR-3167, hsa-miR-199b-5p, hsa-miR-603, hsa-miR-4674, hsa-miR-5588-3p, hsa-miR-4430, hsa-miR-877-3p, hsa-miR-126-3p, hsa-miR-4474-5p, hsa-miR-4728-3p, hsa-miR-378j, hsa-miR-216a-3p, hsa-miR-3662, hsa-miR-216a-5p, hsa-miR-4433a-3p, hsa-miR-133b, hsa-miR-383-5p, hsa-miR-221-3p, hsa-miR-6083, hsa-miR-511-3p, hsa-miR-148b-3p,
hsa-miR-5008-5p, hsa-miR-1206, hsa-miR-371b-5p, hsa-miR-548t-3p, hsa-miR-410-3p, hsa-miR-548ay-3p, hsa-miR-665, hsa-miR-1-3p, hsa-miR-3135b, hsa-miR-3681-3p, hsa-miR-1587, hsa-miR-126-5p, hsa-miR-4789-5p, hsa-miR-8485, hsa-miR-92a-3p, hsa-miR-373-5p, hsa-miR-3180-5p, hsa-miR-6839-5p, hsa-miR-196a-5p, hsa-miR-320a-3p, hsa-miR-7157-5p, hsa-miR-153-5p, hsa-miR-4448, hsa-miR-200c-3p, hsa-miR-606,
hsa-miR-5680, hsa-miR-15b-5p, hsa-miR-449b-5p, hsa-miR-34a-5p, hsa-miR-6821-3p, hsa-miR-1911-3p, hsa-miR-4695-5p, hsa-miR-4446-3p, hsa-miR-1266-5p, hsa-miR-4518, hsa-miR-500b-5p, hsa-miR-5007-3p, hsa-miR-607, hsa-miR-4259, hsa-miR-891a-3p, hsa-miR-4330, hsa-miR-4666a-5p, hsa-miR-5193, hsa-miR-6875-5p, hsa-miR-5697, hsa-miR-6848-3p, hsa-miR-1291, hsa-miR-215-5p, hsa-miR-505-5p, hsa-miR-634,
hsa-miR-7976, hsa-miR-3667-3p, hsa-miR-525-5p, hsa-miR-1245a, hsa-miR-4733-3p, hsa-miR-181a-5p, hsa-miR-501-5p, hsa-miR-6759-3p, hsa-miR-4437, hsa-miR-5683, hsa-miR-2053, hsa-miR-589-3p, hsa-miR-4310, hsa-miR-3064-3p, hsa-miR-6853-3p, hsa-miR-125a-5p, hsa-miR-3941, hsa-miR-6790-3p, hsa-miR-30e-5p, hsa-miR-5690, hsa-miR-335-5p, hsa-miR-4789-3p, hsa-miR-378a-3p, hsa-miR-4670-3p, hsa-miR-3133,
hsa-miR-204-5p, hsa-miR-29b-2-5p, hsa-miR-6791-5p, hsa-miR-29c-3p, hsa-miR-103a-2-5p, hsa-miR-1290, hsa-miR-378a-5p, hsa-miR-374a-5p, hsa-miR-1180-5p, hsa-miR-4498, hsa-miR-4721, hsa-miR-8063, hsa-miR-6758-5p, hsa-miR-383-3p, hsa-miR-4715-3p, hsa-miR-3652, hsa-miR-22-3p, hsa-miR-132-3p, hsa-miR-6856-3p, hsa-miR-23a-3p, hsa-miR-7845-5p, hsa-miR-6734-3p, hsa-miR-449a, hsa-miR-373-3p, hsa-miR-548ap-3p,
hsa-miR-628-5p, hsa-miR-3612, hsa-miR-4768-3p, hsa-miR-335-3p, hsa-miR-599, hsa-miR-5189-3p, hsa-miR-218-5p, hsa-miR-128-3p, hsa-miR-4492, hsa-miR-33a-3p, hsa-miR-7151-5p, hsa-miR-3925-3p, hsa-miR-5001-3p, hsa-miR-567, hsa-miR-193b-3p, hsa-miR-15a-5p, hsa-miR-377-3p, hsa-miR-578, hsa-miR-26b-5p, hsa-miR-30a-5p, hsa-miR-2114-5p, hsa-miR-4520-5p, hsa-miR-190a-3p, hsa-miR-138-5p, hsa-miR-4698,
hsa-miR-3126-5p, hsa-miR-1324, hsa-miR-92b-3p, hsa-miR-197-3p, hsa-miR-6792-3p, hsa-miR-181b-5p, hsa-miR-329-3p, hsa-miR-181c-5p, hsa-miR-1226-3p, hsa-miR-1297, hsa-miR-4465

microRNA set: response to hydrogen peroxide (GO:0042542)
